# external side of apical plasma membrane

Organism: Homo sapiens
Source: Gene Ontology annotations
Aspect: cellular component
Evidence codes: IBA biological aspect of ancestor; IDA direct assay; IEA electronic annotation; ISS sequence or structural similarity

The leaflet the apical region of the plasma membrane that faces the extracellular side of the cell, including any protein embedded in, attached to, or peripherally associated with it.

Genes annotated directly (6):
- ABCB1 (ATP binding cassette subfamily B member 1): located in, ISS (part of brain microvascular endothelial cell) PMID:18619525
- ABCC4 (ATP binding cassette subfamily C member 4 (PEL blood group)): located in, ISS (part of brain microvascular endothelial cell) PMID:18619525
- ABCG2 (ATP binding cassette subfamily G member 2 (JR blood group)): located in, ISS (part of brain microvascular endothelial cell) PMID:18619525
- LCT (lactase): is active in, IBA | located in, IDA PMID:9593732
- SLC38A1 (solute carrier family 38 member 1): located in, ISS; IEA
- SLC7A5 (solute carrier family 7 member 5): located in, IEA; ISS (part of brain microvascular endothelial cell) PMID:18619525

Identifier: GO:0098591
Parent terms: is a external side of plasma membrane; part of apical plasma membrane
